z (zeste)
Drosophila melanogaster, TFLink, small- and large-scale evidence

Targets (6):
- w (white)
- Eip74EF (Ecdysone-induced protein 74EF)
- dpp (decapentaplegic)
- Eig71Eg (Ecdysone-induced gene 71Eg)
- z (zeste)
- Ubx (Ultrabithorax)
